GO term: GAA codon-amino acid adaptor activity
Species: Candida dubliniensis CD36
Database: Gene Ontology annotations
Description: A triplet codon-amino acid adaptor activity that recognizes a GAA codon.
Identifier: GO:0033459
Parent terms: is a triplet codon-amino acid adaptor activity
Aspect: molecular function
Evidence codes: ISM sequence model

Genes annotated directly (7):
- tE(UUC)5: enables, ISM PMID:9023104
- tE(UUC)7: enables, ISM PMID:9023104
- tE(UUC)4: enables, ISM PMID:9023104
- tE(UUC)2: enables, ISM PMID:9023104
- tE(UUC)1: enables, ISM PMID:9023104
- tE(UUC)3: enables, ISM PMID:9023104
- tE(UUC)6: enables, ISM PMID:9023104
